# negative regulation of actin filament bundle assembly

Organism: Homo sapiens
Source: miEAA, miRPathDB GO Biological process mature

microRNAs (3):
hsa-miR-125b-1-3p, hsa-miR-148a-3p, hsa-miR-425-5p
